Organism: Bacillus subtilis 168
Source: iModulonDB, dataset nicolas
Method: independent component analysis of an RNA expression compendium
Expression variance explained: 0.47%

Member genes:
- S329 (new_1023253_1023349): 5'UTR of bcaP
- bcaP (BSU_09460): branched-chain amino acid transporter
- S1141 (new_3046584_3046684_c): 5'UTR of aroA
- yuiA (BSU_32090): unknown
- albA (BSU_37370): radical S-adenosylmethionine enzyme [Energy production and conversion]
- albB (BSU_37380): unknown
- albC (BSU_37390): [SW|ABC transporter ](ATP-binding protein) [Defense mechanisms]
- albD (BSU_37400): ABC transporter (membrane protein)
- albE (BSU_37410): processing protease
- albF (BSU_37420): unknown
- albG (BSU_37430): unknown
- S1450 (new_3842996_3845478): 3'UTR of albG

iModulon: Alb – Antilisterial Bacteriocin iModulon
Regulator: Rok  and  ResD  and  AbrB  and  SigA
Function: Produces and exports subtilosin, which kills anaerobic listeria bacteria
Category: Lifestyles
Overlap with the known regulon: precision 67%, recall 80%
